Relations of Homo sapiens IRAG2 in curated interaction databases, through Pathway Commons

IRAG2 interacts with CORO1C (IntAct/BioGRID) [PMID 30021884]; DCAF15 (BioGRID) [PMID 31452512]; EPHA1 (IntAct/BioGRID) [PMID 35384245]; GAN (BioGRID) [PMID 26460568]; KIF20A (BioGRID) [PMID 31586073]; SPDL1 (BioGRID) [PMID 30258100]; SUN2 (IntAct) [PMID 33058875]; TAF1 (BIND) [PMID 12808131]; TXNIP (BioGRID) [PMID 31669268]; WNK1 (IntAct) [PMID 20936779]; YWHAE (IntAct/BioGRID) [PMID 20936779]; YWHAZ (BioGRID) [PMID 20936779].